Organism: Gallus gallus
Source: Gene Ontology annotations
Aspect: biological process
Evidence codes: IEA electronic annotation

Genes annotated directly (1):
- BMP2 (bone morphogenetic protein 2): involved in, IEA

GO term: negative regulation of calcium-independent cell-cell adhesion
Any process that stops, prevents, or reduces the frequency, rate or extent of calcium-independent cell-cell adhesion.
Identifier: GO:0051042
Synonyms: down regulation of calcium-independent cell-cell adhesion; down-regulation of calcium-independent cell-cell adhesion; downregulation of calcium-independent cell-cell adhesion
Parent terms: is a negative regulation of cell-cell adhesion; is a regulation of calcium-independent cell-cell adhesion
Regulates: negatively regulates calcium-independent cell-cell adhesion
